Organism: Homo sapiens
Source: miEAA, miRTarBase mature

microRNAs (1):
- hsa-miR-335-5p

microRNA set: MS4A2
